Relations of Homo sapiens SYN2 in MSigDB transcription factor motif sets, through Pathway Commons

SYN2 has its expression controlled by MAZ; ZNF384.